Gene list: Pelvis
Species: Homo sapiens
Database: Enrichr library Jensen TISSUES
Set type: genes or proteins expressed in a tissue or cell type
Resource: http://tissues.jensenlab.org/

Genes (43):
AFP, AKR1C1, ALG9, AMD1, AMER1, ASRGL1, CAGE1, CD34, CEACAM5, CRP, ENC1, ENO2, EWSR1, EXT1, FAM120A, IL24, IMPACT, KIT, KLK3, KRT20, KRT7, MAPK8IP1, MAPK8IP2, MLH1, MLKL,
MRAP, MSH2, MSH6, NOTCH1, PAX8, PGRMC1, PMS2, PTH, RAP1B, SALL4, SMUG1, TAC1, TBXAS1, TP53, TRG-GCC2, UNG, WT1, ZNF592
